# No annotation - 2

Organism: Homo sapiens
Source: Harmonizome dataset CM4AI U2OS Cell Map Protein Localization Assemblies
Set type: biological term
Association: protein-biological term associations from integrated AP-MS interactions and IF imaging
Measurement: association by data aggregation

Genes (153):
KDELR3, ADCY7, WDFY3, YIPF6, SNX14, ADGRL2, BTN2A1, SLC1A3, DYNC2LI1, ITPRIP, POLD3, PLSCR1, TYROBP, SLC46A1, CLCN3, MZT2A, SLC9D1, EXTL2, ZDHHC9, DOLK, TMEM161A, SLC30A5, PCDHA6, TMEM263, TMEM68,
TMEM120B, MSTO1, ANKRD49, NSF, METTL16, PCDHGB2, DNAJC16, CLCN4, VWA8, UFSP2, SERINC1, LECT2, ASMTL, PIGO, DHRS13, RNF5, FZD2, SPNS1, ADGRE5, STOML2, STOM, SURF4, TRDN, GPAA1, HCST,
BMPR2, GPHRA, TMPPE, GJD3, SLC39A10, CHRND, ARL6IP1, PHTF2, PIGN, FRMD8, FCSK, ANKMY2, TMEM9, RTN1, OTULINL, CYP2S1, ESYT2, ALG10B, SPPL2B, SNAPC5, GRAMD1B, LRBA, ATP13A1, LRP12, CERS1,
ACSL1, SCO2, ATP12A, IL1RAP, FKRP, PCDH18, PCDHB14, INHA, ERBB2, CGRRF1, TMEM39B, FAM241B, SORCS2, ENDOD1, AP1S1, TMEM184A, CELA3A, GPRC5B, PPP6R1, GJA1, FANCG, OGG1, PDE2A, TMEM245, PGAP4,
TMEM169, SLC19A2, STX17, TMUB1, SLC30A1, CRELD1, STXBP3, HMGN3, PCDHB5, SPTLC2, MGST2, DOCK10, SNX21, ANO6, SREBF2, SEMA3A, RABL3, PA2G4, STEAP3, CERS6, RNF149, SETD6, ITFG1, ANKH, SYNRG,
CCR9, SGCB, LYPLAL1, CHORDC1, DAD1, NCOA4, ATPAF2, TM7SF3, DYNLT4, SLC6A15, ABHD17A, RUSF1, MGAT4B, OPA3, SLC30A2, SLC26A6, TNFAIP2, SLC38A2, SYNGR1, OSTM1, ZDHHC13, RETREG3, UGGT1, FZD1, VPS36,
RABEPK, PIGW, EXOC3L2
